Wnt-protein binding
Canis lupus familiaris, Gene Ontology annotations

Binding to a Wnt-protein, a secreted growth factor involved in signaling.

Identifier: GO:0017147
Parent terms: is a protein binding
Aspect: molecular function
Evidence codes: IBA biological aspect of ancestor; IEA electronic annotation

Genes annotated directly: enables, IBA; IEA (17):
- TRABD2B (TraB domain containing 2B)
- PTPRO (protein tyrosine phosphatase receptor type O)
- FZD5 (frizzled class receptor 5)
- FRZB (frizzled related protein)
- FZD1 (frizzled class receptor 1)
- SFRP4 (secreted frizzled related protein 4)
- SFRP2 (secreted frizzled related protein 2)
- ROR1 (receptor tyrosine kinase like orphan receptor 1)
- FZD7 (frizzled class receptor 7)
- SFRP5 (secreted frizzled related protein 5)
- FZD8 (frizzled class receptor 8)
- FZD10 (frizzled class receptor 10)
- FZD6 (frizzled class receptor 6)
- FZD4 (frizzled class receptor 4)
- FZD9 (frizzled class receptor 9)
- FZD3 (frizzled class receptor 3)
- SFRP1 (secreted frizzled related protein 1)

Genes annotated directly: enables, IEA (15):
- LRP5 (LDL receptor related protein 5)
- FZD2 (frizzled class receptor 2)
- WLS (Wnt ligand secretion mediator)
- NID2 (nidogen 2)
- MUSK (muscle associated receptor tyrosine kinase)
- LRP6 (LDL receptor related protein 6)
- TRABD2A (TraB domain containing 2A)
- ROR2 (receptor tyrosine kinase like orphan receptor 2)
- PORCN (porcupine O-acyltransferase)
- APCDD1L (APC down-regulated 1 like)
- APCDD1 (APC down-regulated 1)
- CTHRC1 (collagen triple helix repeat containing 1)
- RECK (reversion inducing cysteine rich protein with kazal motifs)
- EGF (epidermal growth factor)
- NID1 (nidogen 1)
